Organism: Homo sapiens
Source: Harmonizome dataset DISEASES Text-mining Gene-Disease Association Evidence Scores 2025
Set type: disease
Association: gene-disease associations from automated text-mining of biomedical literature
Measurement: association by text-mining

Genes (1132):
SDHD, SDHB, RET, SDHA, TMEM127, SDHAF2, NGF, CHGA, SDHC, NF1, SYP, POMC, FH, EPAS1, SST, ADM, PNMT, MEN1, ENO2, VHL, TH, REN, EGLN1, MAX, HIF1A,
MDH2, TP53, AKT1, KIF1B, NTRK1, SSTR2, SDHAF1, KIT, VIP, NCAM1, SLC6A2, MTOR, PIK3CA, CASP3, IDH1, CSDE1, ELOC, PIK3CG, SLC25A11, BCL2, PIK3CB, PIK3CD, INS, HRAS, DBH,
IDH2, EGLN2, PDGFRA, ELOB, ATRX, GCG, GAST, MYC, MAOB, NPY, CRH, CHGB, BDNF, MAOA, SLC18A1, EGLN3, PPY, CALCRL, CD34, RAMP2, GAPDH, ACTB, SLC18A2, PTEN, CUL2,
EGF, SCG2, PTH, BRAF, CALB2, GDNF, CYCS, NGFR, PXDN, PXDNL, CREB1, JUN, ALB, CEACAM5, DDC, EIF5B, MAPK3, PRKACA, PRKACB, CDKN1B, PRKACG, PRKAR1A, BAX, SSTR5, CTNNB1,
EGFR, PAX8, SSTR1, MAML3, GATA3, IL6, APP, ANO1, ACE, SDHAF4, EPO, PRL, CD274, AGT, CDKN2A, ARNT, CD8A, SOX10, SLC2A1, IGF1, RAMP3, MYCN, KRT7, KRAS, PIK3C3,
SRC, TG, FGF2, MME, ADCYAP1, TGFB1, CA9, CCK, IGF2, ANXA5, CYP11B2, NTRK2, NF2, GHRH, FOS, CDC73, TERT, TNF, ERBB2, GSK3B, SDHAF3, CCND1, CD4, RASA1, INSM1,
IL1B, TCHP, COMT, FLCN, UCP1, TFE3, HMOX1, FGFR1, PHOX2B, NPPA, TSC2, ACHE, SNCA, NKX2-1, HIF3A, H3-3B, NTF3, ESR1, STAT3, LDHA, CTLA4, PENK, NRAS, BRCA1, CYP11B1,
MSH2, CHAT, GFAP, SSTR3, NFE2L2, NTRK3, KDR, VHLL, MSH6, RBX1, MLH1, SSTR4, KRT20, MDM2, HSP90AA1, PMS2, HSP90AB1, BCL2L1, CALML3, PECAM1, CALM3, FN1, NR3C2, CALML4, GAP43,
CASP9, CALML6, CALML5, GNAS, ASPSCR1, GPR101, KEAP1, KCNJ5, MAP2, ADRB2, SLC6A3, IFNG, IGF1R, H3C12, LRTOMT, TAC1, PPARGC1A, FOLH1, DAXX, PKM, PARP1, BRCA2, CDK4, PDCD1, H3-4,
PPARG, H3-5, H3C13, GPX2, CDH1, DNAH8, GPX7, MAP2K1, GPX3, GFRA1, PTGS2, GPX8, BACE1, GPX6, CD99, GPX5, MXD1, NPPB, CHEK2, DNMT3A, SETD2, ATM, ACO1, RHOA, PDGFRB,
HSPA4, ISL1, GRP, GAL, ACO2, SIRT1, EDN1, TGFA, CD99L2, NFKB1, ALK, NTS, NR5A1, SUCNR1, MGMT, EGR1, LAG3, CD68, ATP4A, ATP12A, MITF, DNMT1, PSPN, ADM2, FLT1,
CRP, ADORA2A, SCT, RAMP1, CASP8, PC, RPS6KB1, EP300, SNAI1, FGF3, SYN1, FGF4, FGF8, EIF2AK3, RBFOX3, ARMC5, STK11, MMP9, ASCL1, CDC42, CDKN2C, KNG1, PDCD1LG2, TXN, SCG3,
CKB, CKMT1B, DICER1, MYH14, AIP, MAPK8, KMT2D, SMARCB1, IL10, BECN1, H3-3A, FGF18, TET2, NES, AFP, FGF22, MUTYH, EWSR1, FGF9, RAF1, CD44, JAK2, GPT, CDX2, MYOG,
MET, AVP, MB, HTT, GOT2, CKMT2, FGF6, FGF17, NR3C1, COX4I2, AR, FGF10, BRK1, BAP1, FGF16, FGF20, USP8, PGR, ADRB3, FGF5, BCHE, HAVCR2, CKM, CDH2, NTF4,
PBRM1, EPCAM, PDE11A, SHC1, PTPRC, ATP2B3, VGF, HDAC9, FGF7, IAPP, ACLY, CDH17, MAPK1, DNMT3B, INSR, VAMP2, WT1, CDK5, CASR, PINK1, GLS, TIGIT, NRTN, FLT3, PTHLH,
EPOR, DRD2, CXCR4, CDKN1A, CS, PSEN1, KDM4A, CXCL8, EZH2, PDYN, PRDM16, IL2, PTCH1, PRKN, GRB2, ARTN, CCL2, TBX19, CDK1, RALA, SOX2, SNAP25, LEP, HSPA5, RASSF1,
CDK2, IL1A, SUCLG2, CDKN1C, CDKN2B, PTPN11, KRT8, E2F1, UCHL1, L2HGDH, GSR, MAPK14, SMARCA4, IDH3B, SLC2A3, PALB2, NQO1, BIRC5, CANX, PDE8B, P4HA1, ADRB1, VIPR1, SIGLEC15, SLC1A5,
PCNA, CYP21A2, MC2R, PDK1, PHGDH, GLS2, MMP2, SYT1, MAP3K5, NKAPD1, SOS1, SNAI2, BCL2L11, DLG4, PTK2, CACNA1D, SNED1, PGK1, TLR4, FDX1, LOX, PLD2, MAPT, CDK6, TFRC,
NOTCH1, NFKBIA, TP53I13, SLC16A4, GLP1R, DNTT, SHH, SMAD4, KRT19, HK2, ABL1, TUBB3, TRDMT1, TFAM, TYR, P4HA2, PLK1, CFL1, P2RX2, CALD1, MAF, CFL2, VIPR2, ARID1A, KRT5,
YAP1, PLEK, TET1, SLC2A4, POU5F1, SOD2, PLEK2, FGFR3, EIF4EBP1, SLC16A3, VDAC1, HGF, FOXO3, DLK1, ISCU, SCO2, STAT6, BNIP3, NCOA4, ZEB1, SOD1, GLB1, GCM2, VIM, TSC1,
VCL, XBP1, SPRED1, APAF1, FGF13, ERN1, CAV1, SLC18A3, IFNA1, CSF1R, CNTF, NEUROD1, FOXO1, BARD1, POTEF, MYOD1, DDIT3, KLK3, FGFR2, UTS2, LGALS3, NANOG, HDAC1, NOS3, CCNL2,
STX1A, PPARA, APOE, SQSTM1, RABIF, KDM4B, GNAQ, PARK7, IFNA2, CREBBP, SIRT3, CD276, KITLG, EDNRB, GALR2, ITPR3, PCSK5, FRS2, POLR2G, TWIST1, CYBB, MFN2, ITGB1, HSCB, CPE,
UBTF, ULK1, GALR1, RAB3A, CDKN3, DNM1L, MMEL1, OGDH, COX4I1, SLC49A4, MCL1, LGALS4, ADIPOQ, FTO, PROM1, SP1, HSD11B2, POLE, IDO1, TWSG1, AP2S1, CD86, OXT, CCDC6, FOXM1,
REST, KDM6B, ATF6, MS4A4A, CALCA, ITPR1, PAM, JUND, ESR2, MAPK7, XDH, TIGAR, SLC16A1, ARRB2, TRPV1, NPPC, AGTR1, PTK2B, RAPGEF3, GFRA4, CD163, STAT5B, NDUFS2, MAP1B, BMP7,
IL4, NFIC, PFKM, CCNB1, GIPR, MXI1, IFNA13, GRPR, PYY, GNA11, MMUT, PFKFB3, GCLC, IFNA17, USP48, SERPINE1, GLUL, CD177, CUL3, KIF5B, KCNA3, MAP1LC3B, NEFL, CAMK4, IFNA16,
ETV6, IFNA6, IFNA8, IFNA5, MAPRE3, IFNA21, CCKBR, RHOT1, IFNA7, IFNA10, IFNA14, ICAM1, NR4A1, POLD1, IFNA4, RASSF5, TNNI3, CYP17A1, STAT5A, P2RX1, RAB5A, FBXW7, TKFC, USP33, FLT4,
TTN, PLCG1, PAX3, MAPK12, LONP1, LZTR1, ATP1A1, RAB11A, AURKA, GRK2, PRKCA, MAPK11, UQCRFS1, RHEB, RYR2, FGF1, CACNA1H, KDM5C, TFEB, ENG, ATP1A4, FGFR4, SMAD3, RELA, NRG1,
GCLM, PHOX2A, MYCL, TIMM8B, SV2A, ANXA8, COXFA4, PTTG1, H6PD, FARP1, ARNT2, ARRB1, PRDM2, RPS6KA1, ENO1, RYR1, SLC7A11, NOX4, NFE2, HCRTR1, DLAT, PRKCD, RAPGEF4, GRIN2B, KDM6A,
RPTOR, HNF4A, GPX4, ROS1, D2HGDH, FYN, AXL, NOS1, KAT2B, TBL1X, NME1, BPGM, LMNA, PXN, BMP2, FANCD2, CCNA2, ACKR5, HDAC2, GHRL, VSIG4, SUCLG1, B2M, KRT18, GATA2,
CXCL12, ACSS2, CD40, FASLG, SLC11A2, UTS2R, ALKBH5, ATG5, NR4A2, SLCO6A1, ITGAM, CYP3A4, SYN2, EIF2S1, ODC1, DYNC1I2, SSR2, MERTK, KAT2A, L1CAM, SATB2, EDN3, VCAM1, ERBB3, RALGDS,
SLC6A4, CASP1, KDM1A, CTCF, RPS6KB2, MKI67, CALCB, CCL5, LIAS, ZNF367, HIF1AN, HNF1A, STAT1, ALDOA, GRIN1, HSPA9, HAND2, RICTOR, IL18, SLC3A2, ERBB4, PAX2, NT5E, MYF5, LIMK1,
CIDEA, GNRH1, NAB2, KDM4C, HSPA8, TOP2A, CHEK1, CAMK2G, MAPK13, MBP, CYP11A1, STC1, GFRA2, IGFBP3, SLC7A5, S100B, RAD51C, ATG7, ARG1, NDUFS3, COMMD6, ARHGEF1, TET3, IRS1, CCNB2,
NR0B1, FIS1, GPT2, SOX9, FASN, KLF4, YY1, TGFBR1, VBP1, MFN1, BRD4, BBC3, PSEN2, ZBTB48, NDUFS4, PDHA1, PMS1, COX10, ATF4, CASP7, LEF1, ATPAF2, ELAVL1, AGTR2, SIGMAR1,
NEUROD6, RUNX1, FOXP3, GIPC2, ACSS1, ATP2B2, SCTR, UBE2S, GJA1, ZEB2, MYB, LIF, PCSK1N, MYO5A, THY1, RMP64, BCL6, RPH3A, MAP2K2, G6PD, PLAT, ADNP, KDM5A, MUC16, DLD,
TBP, DPP4, TRIM13, AIF1, MAPK9, METTL3, TFAP2A, CD80, ABCA1, MYO5B, MAP1A, KDM4D, MUC1, STAR, HELLS, NDUFS1, LRP1B, VSIR, ATP7A, CALB1, MAGED1, EDNRA, F2, RALGPS2, POLR2A,
STMN2, RB1, ATP1A3, EIF2AK2, MC3R, SERPINI1, NDUFS8, USP20, TEK, F3, BMP4, TNFRSF14, CRHR2, HPRT1, CALCR, TTR, XIAP, YTHDF1, SYN3, KMT2C, RPS6, IGFBP2, DDIT4, CCNE1, CARTPT,
CABLES1, ENTPD1, LAMP1, IL17A, EIF4E, TXN2, JADE1, LOC112694756, PAX6, RAD51, HDAC6, RBM15, CADPS, UQCRC1, SMAD2, AMACR, TMEM70, PRMT5, GLI1, MNT, CXCL10, TOMM20, HLA-DRA, ELOA2, BUB1B,
HSD3B1, COX5B, CD8B, KCNB1, ADRA2B, TNFRSF8, ARID1B, H2AX, NDUFA5, MRAS, UCP2, VWF, ECE1, GRIN2A, SIRT5, TRH, CTSB, HSPB3, RAB3C, FUS, MMP1, CACNA1B, MAP2K4, CTSD, PDPN,
SPP1, APEX1, B3GAT1, DLL3, ELOA, MLXIP, CLU, ATF7IP, PGK2, NOS2, NFU1, PIH1D2, ZHX2, ELN, AXIN1, TJP1, EGR2, SIRT2, BCS1L, USF3, AKR1B1, DPYSL2, HCRT, BTLA, SLC5A5,
CUL1, CCNA1, ALKBH1, SHMT2, TK1, TPO, LIPT1, DDO, PI3, CD3D, ASPG, CCR8, GPC3, TNFRSF10B, PDGFB, RHOG, SERPINE2, SOS2, PDHB, FEZ1, CD28, REL, CEBPA, YTHDF2, HOXB13,
TERF2, SLC25A1, HNRNPA2B1, PAH, KMT2A, OLIG2, PLGRKT, LRPAP1, RWDD3, KCNQ1, PLG, PIK3C2A, MLST8, COXFA4L2, CRYZ, NDUFV1, AXIN2, MSH3, MAP1S, AHR, STMN1, NUTM1, GH1, TMEM26, CSF2,
H2AC18, TXNIP, PRKG1, CDH5, FGF21, NTHL1, CALR, TPCN1, FLNA, ADCYAP1R1, SKP2, TP63, CPB1, ARF6, DUSP6, H2BC21, SLC25A19, VTI1B, CTRL, ARHGAP36, H2AC20, EXOC2, NOX1, IBA57, CERS2,
ZNRF3, ETV1, ADAM10, HOOK3, SPHK1, HCRTR2, ANXA2, IKBKB, CCND2, RPS6KA3, CENPA, FBP1, ASL, FURIN, SUZ12, NAPSA, PMAIP1, GPER1, NPR3, FUBP1, HSPB2, MDM4, LIPT2, KCNH2, RALB,
PFKFB1, DHX9, STUB1, DIO2, PAX7, TRPC1, AURKB, ATP5F1B, RARB, ALDH7A1, CRHR1, NDUFB8, TNFSF11, SULT1A4, GNAO1, CSMD3, ARAF, HNRNPC, HSPB1, SDC1, KLLN, RRAS, GZMB, ROCK1, COX6A1,
TNFRSF9, UQCRC2, CPT1A, RECQL4, PPIF, BUB1, TCF4, BMPR1A, HDAC3, MMP3, WNT3A, STXBP1, NEDD4, PPIG, HMGA2, TRAF6, CASP6, CD200, HLA-DPA1, SCARB1, ZNF517, SREBF1, PLA2G2A, PRODH, MYO19,
MTHFD2, RND3, NRP1, LYRM4, CTRB1, FOXG1, GPI

Gene set: Pheochromocytoma
Pheochromocytomas (also known as chromaffin tumors) produce, store, and secrete catecholamines. Pheochromocytomas usually originate from the adrenal medulla but may also develop from chromaffin cells in or about sympathetic ganglia. A common symptom of pheochromocytoma is hypertension owing to release of catecholamines. (Human Phenotype Ontology, HP_0002666)
